Organism: Homo sapiens
Source: Enrichr library ARCHS4 TFs Coexp
Set type: genes whose expression correlates most with the named gene across public RNA-seq samples
Resource: http://amp.pharm.mssm.edu/archs4

Genes (299):
ABCC1, ABCD1, ACSL1, ADAM8, ADCY7, ADGRE2, ADGRE5, AHNAK, AHR, ANXA11, AOAH, AP5B1, ARAP1, ARHGAP27, ARHGAP31, ARHGAP4, ARHGDIA, ARHGEF11, ARHGEF2, ARRB2, ATF3, ATG2A, ATP11B, ATP13A3, ATXN1L,
B4GALT5, BACH1, BCL3, BCL6, BHLHE40, C19orf38, C3AR1, C5AR1, CCR1, CCR5, CCRL2, CD300E, CD300LB, CD4, CD68, CD93, CDKN1A, CEBPB, CEBPD, CH507-42P11.8, CHMP4B, CHST11, CIC, CLCN7, CSGALNACT2,
CTDSP1, CTSS, CTSZ, CXCL16, CXCL3, CXCL8, CYBB, CYTH1, DENND3, DENND5A, DNM2, DOCK2, DSE, EFHD2, EHBP1L1, EHD1, ELF4, ELL, EMILIN2, EML3, EMP1, ESYT2, ETS2, ETV3, FBRS,
FCGR2C, FCGRT, FLII, FLNA, FMNL1, FOSB, FURIN, G0S2, GAA, GAB2, GADD45B, GAK, GBP2, GMIP, GNA13, GNA15, GNAI2, GPR84, GRAMD1A, GRINA, GRK2, GRN, HBEGF, HCAR2, HCK,
HELZ2, HLX, ICAM1, IER3, IGF2R, IL10RA, IL13RA1, IL17RA, IL1RN, INF2, IQGAP1, IRAK3, ISY1-RAB43, ITGA5, ITGAM, ITGAX, ITGB2, ITPRIP, JDP2, JOSD1, JUNB, KCNQ1, KDM2A, KDM6B, KHNYN,
KLF13, KLF4, LAMP1, LAPTM5, LASP1, LCP2, LGALS9, LILRB2, LILRB3, LIMK2, LIPN, LITAF, LRP10, LYN, LYZ, MAFK, MAN2B1, MAP2K3, MAP3K3, MAP3K8, MAPKAPK2, MCL1, MED13L, MED15, MEF2D,
METRNL, MGAT1, MINK1, MMP19, MPEG1, MSN, MVP, MYADM, MYH9, MYO15B, MYO9B, N4BP1, NBEAL2, NCF2, NFKB1, NFKB2, NFKBIZ, NIBAN2, NINJ1, NIPAL4, NLRP3, NOD2, NOTCH2, NR4A3, NRROS,
NUCB1, OGFR, OLR1, OS9, OSBPL5, OSCAR, OSM, OTUD1, PARVG, PER1, PFKFB3, PICALM, PIEZO1, PIK3R5, PILRA, PIM3, PLAUR, PLCB2, PLEK, PLEKHM1, PLEKHM2, PLEKHO2, PLK3, PLXNB2, PLXND1,
PNPLA6, PPARD, PPIF, PPP1R12C, PPP1R15B, PPP1R18, PPP1R9B, PPTC7, PRKCD, PSAP, PTGS2, PTPN1, PTPRE, PTPRJ, PXN, RAB20, RAB35, RAB5C, RALGDS, RAPGEF1, RARA, RASSF5, RELA, RELB, RELT,
RGCC, RIN3, RIPK1, RNF19B, RPS6KA4, RUNX1, SBNO2, SDF4, SH2B3, SH3BP2, SIGLEC9, SIRPA, SLC11A1, SLC15A3, SLC31A2, SLC43A2, SLC6A6, SMAD7, SMCR8, SOCS3, SOD2, SPHK1, SPI1, SPSB1, SQOR,
SRC, STAT6, STX11, STXBP2, SUN2, SUPT6H, SUSD6, TAMALIN, TAP2, TBC1D2B, TCIRG1, TEP1, TFE3, TGFB1, TGFBR2, TGOLN2, THBD, THEMIS2, TICAM1, TLN1, TLR2, TLR4, TMEM127, TNFAIP2, TNFRSF1A,
TNFRSF1B, TNFSF13, TNIP1, TOM1, TRAPPC10, TREM1, TRIM25, TTC7A, TYK2, TYMP, TYROBP, USF2, VASP, WDR1, WDR81, ZBTB7B, ZC3H12A, ZDHHC5, ZDHHC7, ZFP36, ZNF316, ZNF710, ZYX, ZZEF1

Gene set: FOSL2 human tf ARCHS4 coexpression
